# hsa-miR-1281

Organism: Homo sapiens
Source: Harmonizome dataset TargetScan Predicted Nonconserved microRNA Targets
Set type: microRNA
Association: target gene-microRNA associations predicted using nonconserved miRNA seed sequences
Measurement: association by computational motif search

microRNA 1281. microRNAs (miRNAs) are short (20-24 nt) non-coding RNAs that are involved in post-transcriptional regulation of gene expression in multicellular organisms by affecting both the stability and translation of mRNAs. miRNAs are transcribed by RNA polymerase II as part of capped and polyadenylated primary transcripts (pri-miRNAs) that can be either protein-coding or non-coding. The primary transcript is cleaved by the Drosha ribonuclease III enzyme to produce an approximately 70-nt stem-loop precursor miRNA (pre-miRNA), which is further cleaved by the cytoplasmic Dicer ribonuclease to generate the mature miRNA and antisense miRNA star (miRNA*) products. The mature miRNA is incorporated into a RNA-induced silencing complex (RISC), which recognizes target mRNAs through imperfect base pairing with the miRNA and most commonly results in translational inhibition or destabilization of the target mRNA. The RefSeq represents the predicted microRNA stem-loop. [provided by RefSeq, Sep 2009] (NCBI Entrez Gene Database, 100302237)

Genes (189):
EPO, FANCA, PPIF, TLE1, SLC22A11, DLAT, GHRL, GCLM, MARCHF6, COQ4, ERO1A, CCNF, TIMP3, KIAA1755, MPPED2, CXorf66, FETUB, TEX13B, CAPN6, PRXL2B, LORICRIN, KLHL6, DHDDS, IRX2-DT, TRMT10B,
ARHGEF15, FAM20C, RRP7A, PARP10, RPL3L, INO80D, CHST5, SORBS2, SLC1A4, RHBDL2, ST3GAL2, PATZ1, VENTX, ERLN, TLDC2, GPSM1, GEMIN7, RINL, GP1BB, MPST, GYPC, EXOC3-AS1, RAD23A, SFXN5, SLC19A3,
ZZEF1, CCDC142, SFT2D3, TLX2, PGRMC2, LSG1, TMEM266, SERPINF2, TRIM65, FARP1, DVL1, UVSSA, NYX, COX19, SLA, AGAP1, ZNF696, RHOF, RND3, PLCXD1, DNAAF9, MTCL2, LRATD1, GPA33, SPRN,
GOLGA6L1, ALOX15B, PLEKHA8, FZD7, BCLAF3, GLT1D1, ITPKB, ERMAP, SCRT2, SGO1, GPR183, ACTC1, EPG5, ZNF329, WRNIP1, MAVS, PNPLA5, PCYT2, PCID2, GOLGA6L6, XRCC5, GOLGA2, JPT2, SNRNP40, ZBTB42,
GALNS, UTP20, CRK, GDNF, SUV39H2, ILRUN, TMEM154, C4orf51, MSRA, SGPL1, UPF1, A2ML1, BIN2, NRDE2, CYTH2, ARFRP1, ACO1, LOC728392, CYP11B1, RNF122, PYCR3, KMT2A, PYDC1, LINC02693, FOXI2,
MAPK1, C16orf95, SLC60A1, ELF3, MYPOP, SLC39A5, TAFA4, RFX3, ZNF394, CACNG1, PAFAH1B2, ISG20L2, GLMP, FTCD, PRNP, SLC12A5, ARF3, PMM1, ANXA11, CEP164, CROCC, ARHGAP31, SPTB, DSC1, CACNA1G,
WDFY1, PDE6A, KLHL35, LAMC2, CDH23, ABCA4, CRYBA4, UNC5B, GTF2H2C, C9orf85, RPRM, CAVIN4, SMCO4, SIAE, LSM12, GABBR2, NOS1AP, ZNF853, TSSK6, RAX, TRIM72, ELAVL1, CRB2, ADAMTS2, TNRC6A,
MUC21, PRDM11, E4F1, MECR, IPCEF1, SNF8, RWDD4, PPM1B, TRIM25, SNAP29, XPOT, RMND1, ACAA1, NLN

Link: http://www.targetscan.org/cgi-bin/targetscan/vert_70/targetscan.cgi?mirg=hsa-miR-1281
